Organism: Homo sapiens
Source: Enrichr library BioPlex 2017
Set type: proteins that physically interact with the named protein or belong to its complex
Resource: http://bioplex.hms.harvard.edu/

Genes (17):
AP3S1, CD1E, CLEC2D, DLK1, FADS3, FPR2, GRAMD1B, GRPR, IL27RA, KCNK16, PCDHGA5, PDGFRB, SLC22A16, SPINT2, SYT3, TENT5A, TMEM51

Gene list: FNDC3A
